GO term: protein retention in Golgi apparatus
Species: Arabidopsis thaliana
Database: Gene Ontology annotations
Description: The retention of proteins within the Golgi apparatus. Golgi-localized carbohydrate-modifying enzymes have a short N-terminal domain that faces the cytosol, a single transmembrane alpha helix, and a large C-terminal domain that faces the Golgi lumen and that contains the catalytic site. How the membrane-spanning alpha helix in a Golgi enzyme causes its localization and prevents its movement to the plasma membrane is not known.
Identifier: GO:0045053
Synonyms: protein-Golgi retention; retention of protein in Golgi
Parent terms: is a maintenance of protein location in cell; part of protein localization to Golgi apparatus
Aspect: biological process
Evidence codes: IBA biological aspect of ancestor; IMP mutant phenotype

Genes annotated directly (1):
- EYE (conserved oligomeric Golgi complex component-related / COG complex component-like protein): acts upstream of or within, IMP PMID:18422605 | involved in, IBA
